Set: Communication Impairment
Species: Homo sapiens
Database: Harmonizome dataset DisGeNET Gene-Phenotype Associations
Link: https://www.disgenet.org/browser/0/1/0/C0009460
Set type: phenotype
Association: gene-phenotype associations curated from genetic association studies
Measurement: genetic association by data aggregation from genome-wide association and other genetic association studies

Genes (12):
- APOE (apolipoprotein E)
- COTL1 (coactosin like F-actin binding protein 1)
- ARSD (arylsulfatase D)
- CALHM1 (calcium homeostasis modulator 1)
- FOXP2 (forkhead box P2)
- DRD2 (dopamine receptor D2)
- DLD (dihydrolipoamide dehydrogenase)
- SHANK3 (SH3 and multiple ankyrin repeat domains 3)
- CSRP3 (cysteine and glycine rich protein 3)
- VEGFA (vascular endothelial growth factor A)
- AVPR1A (arginine vasopressin receptor 1A)
- CALML3 (calmodulin like 3)
